# glycerol-3-phosphate O-acyltransferase activity

Organism: Bos taurus
Source: Gene Ontology annotations
Aspect: molecular function
Evidence codes: IBA biological aspect of ancestor; IEA electronic annotation; ISS sequence or structural similarity

Catalysis of the reaction: an acyl-CoA + sn-glycerol 3-phosphate = a 1-acyl-sn-glycero-3-phosphate + CoA.

Genes annotated directly (4):
- GPAT4 (glycerol-3-phosphate acyltransferase 4): enables, IEA; ISS
- GPAT3 (glycerol-3-phosphate acyltransferase 3): enables, IEA
- GPAT2 (glycerol-3-phosphate acyltransferase 2, mitochondrial): enables, IBA
- GPAM (glycerol-3-phosphate acyltransferase, mitochondrial): enables, IEA; IBA; ISS

Identifier: GO:0004366
Parent terms: is a acyltransferase activity, transferring groups other than amino-acyl groups
